Relations of Homo sapiens HMGB1 in curated interaction databases, through Pathway Commons

HMGB1 interacts with ACBD3 (IntAct/BioGRID) [PMID 29721183]; ACIN1 (IntAct/BioGRID) [PMID 29721183]; ACTC1 (BioGRID) [PMID 30890647]; ACTN4 (BioGRID) [PMID 35831314]; AGER (IntAct/BioGRID/HPRD) [PMID 9812979, 24474694, 25495026]; AGR2 (BioGRID) [PMID 30575818]; AGTRAP (IntAct/BioGRID) [PMID 25416956]; AHNAK (IntAct/BioGRID) [PMID 29721183]; AIMP2 (BioGRID) [PMID 35546148]; AKIP1 (IntAct/BioGRID) [PMID 32867128]; ANXA2 (IntAct/BioGRID) [PMID 29721183]; APEX1 (IntAct) [PMID 17803946]; APP (IntAct) [PMID 32814053]; AR (BioGRID/HPRD) [PMID 9671457]; ARF1 (IntAct/BioGRID) [PMID 32203420]; ARGLU1 (IntAct) [PMID 30698747]; ARHGAP23 (BioGRID) [PMID 32203420]; ARHGAP31 (BioGRID) [PMID 32203420]; ARNT (BioGRID) [PMID 27684187]; ASB1 (BioGRID) [PMID 24337577]; ASB2 (BioGRID) [PMID 24337577]; ATF7IP (IntAct/BioGRID) [PMID 32867128]; ATOH1 (HPRD) [PMID 11748221]; ATP2A1 (IntAct/BioGRID) [PMID 28514442]; ATP5IF1 (BioGRID) [PMID 24981860].
HMGB1 interacts with ATRX (IntAct/BioGRID) [PMID 29721183]; BAP1 (BioGRID) [PMID 34815344, 35446349]; BCAR1 (IntAct) [PMID 28007913]; BCAS2 (IntAct/BioGRID) [PMID 29721183]; BCLAF1 (IntAct/BioGRID) [PMID 29721183]; BECN1 (IntAct/BioGRID) [PMID 20819940, 23954414, 29361549]; BECN2 (BioGRID) [PMID 23954414]; BIRC3 (BioGRID) [PMID 30948266]; BOLA2 (BioGRID) [PMID 32203420]; BOLA2B (BioGRID) [PMID 32203420]; BRD4 (BioGRID) [PMID 32416067, 35987950]; BUD31 (IntAct/BioGRID) [PMID 29721183]; C1QA (IntAct/BioGRID) [PMID 32867128]; C1QBP (IntAct/BioGRID) [PMID 29721183]; C3 (IntAct/BioGRID) [PMID 29721183]; CALU (BioGRID) [PMID 32203420]; CASP3 (HPRD) [PMID 11748221]; CASP9 (IntAct/BioGRID) [PMID 31980649]; CAVIN1 (BioGRID) [PMID 35831314]; CBX3 (BioGRID) [PMID 34079125]; CCAR1 (IntAct/BioGRID) [PMID 29721183]; CCNDBP1 (IntAct/BioGRID) [PMID 32296183]; CCNL1 (IntAct/BioGRID) [PMID 29721183]; CD274 (BioGRID) [PMID 32941674]; CD44 (IntAct/BioGRID) [PMID 29721183].
HMGB1 interacts with CDC14B (IntAct/BioGRID) [PMID 27880917]; CDC42 (BioGRID) [PMID 32203420]; CDC73 (IntAct/BioGRID) [PMID 29721183]; CDK1 (BioGRID) [PMID 2013279]; CDK2 (BioGRID) [PMID 21319273]; CEBPB (HPRD) [PMID 11748221]; CENPA (BioGRID) [PMID 34079125]; CFTR (IntAct) [PMID 29924966]; CGN (IntAct/BioGRID) [PMID 29721183]; CHMP4C (BioGRID) [PMID 31586073]; CHTOP (IntAct/BioGRID) [PMID 29721183]; CLTC (BioGRID) [PMID 35831314]; CLUH (BioGRID) [PMID 35831314]; COIL (BioGRID) [PMID 34079125]; CREBBP (BioGRID) [PMID 15005629]; CRMP1 (IntAct/BioGRID/HPRD) [PMID 16169070]; CSNK1A1 (IntAct/BioGRID/HPRD) [PMID 12062430]; CSNK2A1 (BioGRID) [PMID 35831314]; CSNK2A2 (BioGRID) [PMID 35831314]; CTCF (HPRD) [PMID 11748221]; CTDP1 (BioGRID) [PMID 12591939]; CTNNB1 (BioGRID) [PMID 27684187]; CTNNBL1 (IntAct/BioGRID) [PMID 29721183]; CTTN (IntAct/BioGRID) [PMID 29721183]; CUL4A (IntAct) [PMID 22157821].
HMGB1 interacts with CUX1 (HPRD) [PMID 11748221]; CXCL12 (BioGRID) [PMID 25495026]; CXCR4 (BioGRID) [PMID 25495026]; DAG1 (IntAct/BioGRID) [PMID 32867128]; DAP3 (IntAct/BioGRID) [PMID 29721183]; DCAF1 (IntAct) [PMID 22157821]; DCAF4 (BioGRID) [PMID 30945288]; DDB1 (IntAct) [PMID 22157821]; DDRGK1 (BioGRID) [PMID 32807901]; DDX23 (BioGRID) [PMID 34079125]; DLAT (IntAct/BioGRID) [PMID 31694235]; DNAAF2 (IntAct/BioGRID) [PMID 31694235]; DNAJA2 (BioGRID) [PMID 35831314]; DNM2 (IntAct/BioGRID) [PMID 21900206]; DNMT1 (HPRD) [PMID 11748221]; DUX4 (IntAct/BioGRID) [PMID 26816005]; DYNC2I1 (IntAct/BioGRID) [PMID 32867128]; DYRK2 (IntAct/BioGRID) [PMID 32707033]; E2F1 (BIND) [PMID 12808131]; EEF2 (BioGRID) [PMID 36585612]; EFTUD2 (IntAct/BioGRID) [PMID 29721183]; EGFR (BioGRID) [PMID 28065597]; EIF1 (IntAct/BioGRID) [PMID 29721183]; EIF3B (BioGRID) [PMID 35831314]; EIF3I (BioGRID) [PMID 35831314].
HMGB1 interacts with EIF4A3 (IntAct/BioGRID) [PMID 29721183]; EMC2 (BioGRID) [PMID 27342126]; ENAH (IntAct/BioGRID) [PMID 29721183]; EP300 (BioGRID) [PMID 27585400, 33742100]; ERF (HPRD) [PMID 11748221]; ERG28 (IntAct/BioGRID/HPRD) [PMID 16169070]; ETS1 (IntAct) [PMID 20195357]; ETV3 (IntAct/BioGRID) [PMID 35140242]; EWSR1 (BioGRID) [PMID 24999758]; FAF1 (BioGRID) [PMID 28443643]; FIP1L1 (IntAct/BioGRID) [PMID 29721183]; FN1 (IntAct/BioGRID) [PMID 19738201]; FOS (IntAct/BioGRID) [PMID 31694235]; FOXA3 (HPRD) [PMID 11748221]; FOXC1 (BioGRID/HPRD) [PMID 11748221, 34551306]; GAPDH (BioGRID) [PMID 35831314]; GATA4 (BioGRID) [PMID 35182466]; GFAP (IntAct/BioGRID) [PMID 28514442, 29382328]; GNL3 (IntAct/BioGRID) [PMID 29721183]; GOLM1 (IntAct/BioGRID) [PMID 31694235]; GTF2A1 (BioGRID) [PMID 9880542]; H1-5 (IntAct/BioGRID) [PMID 29721183]; H2AC18 (IntAct/BioGRID) [PMID 29721183]; H2AC19 (IntAct/BioGRID) [PMID 29721183]; H2AC21 (IntAct/BioGRID) [PMID 29721183].
HMGB1 interacts with H2AZ1 (IntAct/BioGRID) [PMID 29721183]; H3-3A (IntAct/BioGRID) [PMID 17403666, 29721183]; H3-3B (IntAct/BioGRID) [PMID 17403666, 29721183]; H3C1 (IntAct/BioGRID) [PMID 29568061, 29721183]; H3C10 (IntAct/BioGRID) [PMID 29568061, 29721183]; H3C11 (IntAct/BioGRID) [PMID 29568061, 29721183]; H3C12 (IntAct/BioGRID) [PMID 29568061, 29721183]; H3C13 (IntAct/BioGRID) [PMID 29721183]; H3C14 (IntAct/BioGRID) [PMID 29721183]; H3C15 (IntAct/BioGRID) [PMID 29721183]; H3C2 (IntAct/BioGRID) [PMID 29568061, 29721183]; H3C3 (IntAct/BioGRID) [PMID 29568061, 29721183]; H3C4 (IntAct/BioGRID) [PMID 29568061, 29721183]; H3C6 (IntAct/BioGRID) [PMID 29568061, 29721183]; H3C7 (IntAct/BioGRID) [PMID 29568061, 29721183]; H3C8 (IntAct/BioGRID) [PMID 29568061, 29721183]; H4C1 (IntAct/BioGRID) [PMID 29721183, 30804502]; H4C11 (IntAct/BioGRID) [PMID 29721183, 30804502]; H4C12 (IntAct/BioGRID) [PMID 29721183, 30804502]; H4C13 (IntAct/BioGRID) [PMID 29721183, 30804502]; H4C14 (IntAct/BioGRID) [PMID 29721183, 30804502]; H4C15 (IntAct/BioGRID) [PMID 29721183, 30804502]; H4C16 (IntAct/BioGRID) [PMID 29721183, 30804502]; H4C2 (IntAct/BioGRID) [PMID 29721183, 30804502]; H4C3 (IntAct/BioGRID) [PMID 29721183, 30804502].
HMGB1 interacts with H4C4 (IntAct/BioGRID) [PMID 29721183, 30804502]; H4C5 (IntAct/BioGRID) [PMID 29721183, 30804502]; H4C6 (IntAct/BioGRID) [PMID 29721183, 30804502]; H4C8 (IntAct/BioGRID) [PMID 29721183, 30804502]; H4C9 (IntAct/BioGRID) [PMID 29721183, 30804502]; HAX1 (BioGRID) [PMID 32203420]; HDAC1 (BioGRID) [PMID 34815344]; HDAC4 (BioGRID) [PMID 27684187]; HDLBP (IntAct/BioGRID) [PMID 31694235]; HES1 (HPRD) [PMID 11748221]; HEXIM1 (BioGRID) [PMID 29845934]; HMGA1 (IntAct/BioGRID) [PMID 18850631]; HMGA2 (BioGRID) [PMID 36835656]; HMGB1P1 (IntAct) [PMID 28514442]; HMGB2 (BioGRID) [PMID 12517784, 24981860, 26344197, 33961781, 35831314]; HMGB3 (IntAct/BioGRID) [PMID 30021884]; HNF1A (BioGRID) [PMID 18160415]; HNF4A (BIND) [PMID 14988562]; HNRNPA3 (IntAct/BioGRID) [PMID 29721183]; HNRNPC (IntAct/BioGRID) [PMID 29721183]; HNRNPK (BIND/IntAct/BioGRID/HPRD) [PMID 11748221, 29721183]; HNRNPU (IntAct/BioGRID) [PMID 29721183, 31694235]; HOXA10 (BioGRID) [PMID 31694235]; HOXB1 (BioGRID) [PMID 8890171]; HOXB3 (BioGRID) [PMID 8890171].
HMGB1 interacts with HOXC6 (BioGRID) [PMID 8890171]; HOXD10 (BioGRID) [PMID 8890171]; HOXD11 (BioGRID) [PMID 8890171]; HOXD3 (BioGRID) [PMID 8890171]; HOXD8 (BioGRID) [PMID 8890171]; HOXD9 (BioGRID/HPRD) [PMID 8890171]; HP1BP3 (IntAct/BioGRID) [PMID 29721183]; HPF1 (BioGRID) [PMID 28190768]; HR (HPRD) [PMID 11748221]; HSP90AA1 (BioGRID) [PMID 36585612]; HSPA5 (IntAct/BioGRID) [PMID 29721183]; HSPA8 (IntAct/BioGRID) [PMID 12517784, 29721183, 35831314]; HSPA9 (BioGRID) [PMID 36585612]; HTT (IntAct) [PMID 23303669]; HUWE1 (BioGRID) [PMID 25147182]; IFITM3 (IntAct/BioGRID) [PMID 30833792]; IKZF1 (BioGRID) [PMID 35583604]; IKZF3 (BioGRID) [PMID 35583604]; IL1B (DIP) [PMID 18250463]; INS (BioGRID) [PMID 32457219]; INTS3 (BioGRID) [PMID 35831314]; IRF2 (HPRD) [PMID 11748221]; ITGA4 (BioGRID) [PMID 22623428]; IWS1 (IntAct/BioGRID) [PMID 29721183]; KCNJ2 (BioGRID) [PMID 29549164].
HMGB1 interacts with KLF8 (IntAct/BioGRID) [PMID 35140242]; KPNA1 (IntAct) [PMID 22157821]; KPNA6 (BioGRID) [PMID 26344197]; KRT7 (IntAct/BioGRID) [PMID 29721183, 31694235, 32867128]; LARP1 (IntAct/BioGRID) [PMID 29721183]; LARP7 (BioGRID) [PMID 29845934]; LDHB (IntAct/BioGRID) [PMID 32203420]; LGALS8 (BioGRID) [PMID 34225486]; LHX2 (IntAct/BioGRID) [PMID 35140242]; LHX4 (IntAct/BioGRID) [PMID 35140242]; LMNA (BioGRID) [PMID 30419336]; LRIF1 (BioGRID/HPRD) [PMID 16169070]; LY96 (IntAct) [PMID 20547845]; MACROH2A1 (IntAct/BioGRID) [PMID 29721183]; MACROH2A2 (IntAct/BioGRID) [PMID 29721183]; MALAT1 (IntAct/BioGRID) [PMID 32867128]; MAP1B (IntAct/BioGRID) [PMID 31694235]; MAP1LC3B (IntAct) [PMID 23303669]; MAP2K1 (BioGRID) [PMID 27684187]; MAP2K2 (IntAct/BioGRID) [PMID 32707033]; MAP3K7 (IntAct/BioGRID) [PMID 32707033]; MAPK1 (IntAct/BioGRID) [PMID 23602568]; MAPKAPK5 (IntAct/BioGRID) [PMID 31694235]; MAPT (IntAct) [PMID 35063084]; MAX (BIND) [PMID 12808131].
HMGB1 interacts with MECP2 (BIND/BioGRID/HPRD) [PMID 11748221]; MIEN1 (IntAct/BioGRID) [PMID 31694235]; MLH1 (IntAct) [PMID 15014079]; MNAT1 (BioGRID) [PMID 31694235]; MNT (HPRD) [PMID 11748221]; MOB2 (BioGRID) [PMID 32203420]; MOB3C (BioGRID) [PMID 37536630]; MRE11 (IntAct/BioGRID) [PMID 29721183]; MRPS18B (IntAct/BioGRID) [PMID 29721183]; MRPS21 (IntAct/BioGRID) [PMID 29721183]; MRPS22 (IntAct/BioGRID) [PMID 29721183]; MRPS23 (IntAct/BioGRID) [PMID 29721183]; MRPS26 (IntAct/BioGRID) [PMID 29721183]; MRPS34 (IntAct/BioGRID) [PMID 29721183]; MRPS35 (IntAct/BioGRID) [PMID 29721183]; MRPS7 (IntAct/BioGRID) [PMID 29721183]; MSH2 (IntAct) [PMID 15014079]; MSX2 (BioGRID) [PMID 35356984]; MT2A (IntAct/BioGRID) [PMID 29721183, 31694235]; MYC (BioGRID) [PMID 35013218]; MYCN (BioGRID) [PMID 35013218]; MYL6B (IntAct/BioGRID) [PMID 32203420]; MYLK4 (IntAct/BioGRID) [PMID 32707033]; NACA (IntAct/BioGRID) [PMID 32203420]; NASP (BioGRID) [PMID 35831314].
HMGB1 interacts with NAT10 (IntAct/BioGRID) [PMID 29721183]; NBN (IntAct/BioGRID) [PMID 29721183]; NCAN (BioGRID/HPRD) [PMID 9507007]; NCBP1 (IntAct/BioGRID) [PMID 29721183]; NCL (IntAct/BioGRID) [PMID 29721183, 36585612]; NELFCD (BioGRID) [PMID 35831314]; NEUROD6 (HPRD) [PMID 11748221]; NEXN (IntAct/BioGRID) [PMID 29721183]; NFKB1 (BioGRID/HPRD) [PMID 12604365]; NGB (BioGRID) [PMID 31405213]; NGDN (IntAct/BioGRID) [PMID 29721183]; NKTR (IntAct/BioGRID) [PMID 29721183]; NOP14 (BioGRID) [PMID 35831314]; NOP2 (IntAct/BioGRID) [PMID 29721183]; NPM1 (IntAct/BioGRID) [PMID 29721183]; NR2C2 (BioGRID) [PMID 30463901]; NR3C1 (BioGRID) [PMID 9671457]; NSD2 (BioGRID) [PMID 31248990]; NTRK1 (BioGRID) [PMID 25921289]; NUMA1 (IntAct/BioGRID) [PMID 29721183]; NUP214 (IntAct/BioGRID) [PMID 32203420]; OCRL (IntAct/BioGRID) [PMID 32203420]; OR2C1 (BioGRID) [PMID 28514442, 33961781]; PAF1 (IntAct/BioGRID) [PMID 29721183]; PAK4 (IntAct) [PMID 29100370].
HMGB1 interacts with PARP1 (IntAct/BioGRID) [PMID 28190768, 29721183, 34079125, 35013556]; PBK (BioGRID) [PMID 35831314]; PCNA (IntAct) [PMID 26030842]; PCOLCE (IntAct/BioGRID) [PMID 29721183]; PDIA3 (BioGRID) [PMID 12517784, 24981860, 35831314]; PGR (BioGRID) [PMID 9671457]; PHF23 (BioGRID) [PMID 35831314]; PLAT (BioGRID/HPRD) [PMID 1909331, 8366113]; PLG (BioGRID/HPRD) [PMID 1909331]; PMEPA1 (BioGRID) [PMID 31605013]; PNN (IntAct/BioGRID) [PMID 29721183]; POLB (IntAct) [PMID 17803946]; POLDIP3 (IntAct/BioGRID) [PMID 29721183]; POLR1G (BioGRID) [PMID 34079125]; POLR2A (IntAct/BioGRID) [PMID 29721183]; POLR2B (IntAct/BioGRID) [PMID 29721183]; POTEE (IntAct/BioGRID) [PMID 28514442, 33961781]; POU5F1 (BioGRID/HPRD) [PMID 11099378, 21151833]; PPP2R2A (BioGRID) [PMID 35831314]; PPP2R3A (HPRD) [PMID 11748221]; PPTC7 (IntAct/BioGRID) [PMID 28330616]; PRKCA (HPRD) [PMID 10617144]; PRKCZ (IntAct/BioGRID) [PMID 32707033]; PRKDC (HPRD) [PMID 9722660]; PRNP (BioGRID) [PMID 29791485].
HMGB1 interacts with PRPF8 (IntAct/BioGRID) [PMID 29721183]; PSEN1 (BioGRID) [PMID 21163940]; PSMA1 (IntAct/BioGRID) [PMID 32203420, 35831314]; PSMA2 (BioGRID) [PMID 32203420]; PSMA7 (IntAct/BioGRID) [PMID 31694235, 32203420]; PSMB2 (IntAct/BioGRID) [PMID 32203420]; PSMB4 (IntAct/BioGRID) [PMID 32203420]; PSMB5 (IntAct/BioGRID) [PMID 32203420]; PSMD2 (BioGRID) [PMID 35831314]; PTBP3 (IntAct) [PMID 22575643]; PTCD3 (IntAct/BioGRID) [PMID 29721183]; PTPN2 (IntAct/BioGRID) [PMID 31694235]; PTPRZ1 (BioGRID) [PMID 9507007]; RAC1 (IntAct/BioGRID) [PMID 31980649, 32203420]; RAD23B (BioGRID) [PMID 19446504]; RAD50 (IntAct/BioGRID) [PMID 29721183]; RAE1 (IntAct/BioGRID) [PMID 32203420]; RAG1 (BioGRID/HPRD) [PMID 10490593]; RALBP1 (IntAct/BioGRID) [PMID 31980649]; RARA (BioGRID) [PMID 29721183]; RASAL2 (IntAct/BioGRID) [PMID 31694235]; RASSF4 (HPRD) [PMID 11748221]; RB1 (BIND/BioGRID/HPRD) [PMID 11748221]; RBFOX3 (BioGRID) [PMID 29382328]; RBM39 (IntAct/BioGRID) [PMID 29721183].
HMGB1 interacts with RBM45 (IntAct/BioGRID) [PMID 26979993]; RBMX (IntAct/BioGRID) [PMID 29721183]; RBPJ (HPRD) [PMID 11748221]; RBX1 (IntAct) [PMID 22157821]; RELA (BioGRID/HPRD) [PMID 12665595]; RFX1 (HPRD) [PMID 11748221]; RHOA (BioGRID) [PMID 32203420]; RIF1 (IntAct) [PMID 16169070]; RIPK4 (IntAct/BioGRID) [PMID 32707033]; RNF4 (BioGRID) [PMID 29180619]; RNPS1 (IntAct/BioGRID) [PMID 29721183]; RPL10 (IntAct/BioGRID) [PMID 29721183]; RPL10A (IntAct/BioGRID) [PMID 29721183]; RPL11 (IntAct/BioGRID) [PMID 29721183]; RPL12 (IntAct/BioGRID) [PMID 29721183]; RPL13 (IntAct/BioGRID) [PMID 29721183]; RPL13A (IntAct/BioGRID) [PMID 29721183]; RPL14 (IntAct/BioGRID) [PMID 29721183]; RPL15 (IntAct/BioGRID) [PMID 29721183]; RPL17 (IntAct/BioGRID) [PMID 29721183]; RPL18 (IntAct/BioGRID) [PMID 29721183]; RPL18A (IntAct/BioGRID) [PMID 29721183]; RPL19 (IntAct/BioGRID) [PMID 29721183]; RPL21 (IntAct/BioGRID) [PMID 29721183]; RPL22 (IntAct/BioGRID) [PMID 29721183].
HMGB1 interacts with RPL23A (IntAct/BioGRID) [PMID 29721183]; RPL24 (IntAct/BioGRID) [PMID 29721183]; RPL26 (IntAct/BioGRID) [PMID 29721183]; RPL27 (IntAct/BioGRID) [PMID 29721183]; RPL27A (IntAct/BioGRID) [PMID 29721183]; RPL29 (IntAct/BioGRID) [PMID 29721183, 32867128]; RPL3 (IntAct/BioGRID) [PMID 29721183]; RPL30 (IntAct/BioGRID) [PMID 29721183]; RPL31 (IntAct/BioGRID) [PMID 29721183]; RPL32 (IntAct/BioGRID) [PMID 29721183]; RPL35 (IntAct/BioGRID) [PMID 29721183]; RPL36 (IntAct/BioGRID) [PMID 29721183]; RPL4 (IntAct/BioGRID) [PMID 29721183]; RPL5 (IntAct/BioGRID) [PMID 29721183]; RPL6 (IntAct/BioGRID) [PMID 29721183]; RPL7 (IntAct/BioGRID) [PMID 29721183]; RPL7A (IntAct/BioGRID) [PMID 29721183]; RPL8 (IntAct/BioGRID) [PMID 29721183]; RPLP0 (IntAct/BioGRID) [PMID 29721183]; RPLP2 (IntAct/BioGRID) [PMID 29721183]; RPS10 (IntAct/BioGRID) [PMID 29721183]; RPS11 (IntAct/BioGRID) [PMID 29721183]; RPS12 (IntAct/BioGRID) [PMID 29721183]; RPS13 (IntAct/BioGRID) [PMID 29721183]; RPS14 (IntAct/BioGRID) [PMID 29721183].
HMGB1 interacts with RPS15 (IntAct/BioGRID) [PMID 29721183]; RPS15A (IntAct/BioGRID) [PMID 29721183]; RPS16 (IntAct/BioGRID) [PMID 29721183]; RPS17 (IntAct/BioGRID) [PMID 29721183]; RPS18 (IntAct/BioGRID) [PMID 29721183]; RPS19 (IntAct/BioGRID) [PMID 29721183]; RPS2 (IntAct/BioGRID) [PMID 29721183]; RPS20 (IntAct/BioGRID) [PMID 29721183]; RPS24 (IntAct/BioGRID) [PMID 29721183]; RPS25 (IntAct/BioGRID) [PMID 29721183]; RPS28 (IntAct/BioGRID) [PMID 29721183]; RPS29 (IntAct/BioGRID) [PMID 29721183]; RPS3 (IntAct/BioGRID) [PMID 29721183]; RPS3A (IntAct/BioGRID) [PMID 29721183]; RPS4X (IntAct/BioGRID) [PMID 29721183]; RPS5 (IntAct/BioGRID) [PMID 29721183]; RPS6 (IntAct/BioGRID) [PMID 29721183, 34079125]; RPS8 (IntAct/BioGRID) [PMID 29721183]; RPS9 (IntAct/BioGRID) [PMID 29721183]; RPSA (IntAct/BioGRID) [PMID 29721183]; RRAGC (BioGRID) [PMID 35831314]; RSF1 (IntAct/BioGRID) [PMID 29721183, 31694235, 32867128]; RSL1D1 (IntAct/BioGRID) [PMID 29721183]; RYBP (IntAct) [PMID 34316702]; SAFB (IntAct/BioGRID) [PMID 29721183].
HMGB1 interacts with SAFB2 (IntAct/BioGRID) [PMID 29721183]; SAP30BP (IntAct/BioGRID) [PMID 29721183]; SF3B1 (IntAct/BioGRID) [PMID 29721183]; SH3GL3 (IntAct/BioGRID) [PMID 31980649]; SIRT1 (BioGRID) [PMID 33812169]; SIX5 (HPRD) [PMID 11748221]; SLC25A24 (IntAct/BioGRID) [PMID 32203420]; SLTM (IntAct/BioGRID) [PMID 29721183]; SMARCA1 (IntAct/BioGRID) [PMID 29721183]; SMARCA2 (BioGRID) [PMID 26344197]; SMARCA4 (BioGRID) [PMID 26344197]; SMARCA5 (IntAct/BioGRID) [PMID 29721183]; SMARCD1 (BioGRID) [PMID 26344197]; SMARCD3 (BioGRID) [PMID 26344197]; SMARCE1 (BioGRID) [PMID 22939629]; SNRNP200 (IntAct/BioGRID) [PMID 29721183]; SNW1 (IntAct/BioGRID) [PMID 29721183]; SOCS1 (BioGRID) [PMID 29991678]; SOD1 (IntAct/BioGRID) [PMID 29128334]; SOD2 (BioGRID) [PMID 24981860]; SOX18 (HPRD) [PMID 11748221]; SP100 (IntAct/BioGRID) [PMID 28514442, 33961781]; SPIN1 (IntAct/BioGRID) [PMID 31694235]; SPINT1 (IntAct/BioGRID) [PMID 29721183]; SQSTM1 (BioGRID) [PMID 33545068].
HMGB1 interacts with SRP14 (BioGRID) [PMID 35831314]; SRRM2 (IntAct/BioGRID) [PMID 29721183]; SRRT (IntAct/BioGRID) [PMID 29721183]; SRSF1 (IntAct/BioGRID) [PMID 19116412, 29721183]; SRSF10 (IntAct/BioGRID) [PMID 29721183]; SRSF3 (IntAct/BioGRID) [PMID 29721183, 31694235]; SRSF5 (IntAct/BioGRID) [PMID 29721183]; SRSF6 (IntAct/BioGRID) [PMID 29721183]; SRSF7 (IntAct/BioGRID) [PMID 29721183]; SSR4 (IntAct/BioGRID) [PMID 32203420]; SSRP1 (IntAct/BioGRID) [PMID 22939629, 26344197, 29721183]; STUB1 (BioGRID) [PMID 36536161]; SUPT16H (IntAct/BioGRID) [PMID 26344197, 29721183]; SUPT6H (IntAct/BioGRID) [PMID 29721183]; SWSAP1 (IntAct) [PMID 31665741]; TAF1 (BIND/HPRD) [PMID 9880542, 12808131]; TAF3 (IntAct/BioGRID) [PMID 31694235]; TAX1BP1 (BioGRID) [PMID 33545068]; TBP (IntAct/BioGRID/HPRD) [PMID 1889091, 8006019, 9880542]; TCF7L2 (IntAct/BioGRID) [PMID 30833792]; TECR (IntAct/BioGRID) [PMID 32203420]; TERF2 (IntAct/BioGRID) [PMID 21044950]; TERF2IP (IntAct/BioGRID) [PMID 21044950]; TFAM (BioGRID) [PMID 32877691]; TFAP4 (BioGRID) [PMID 19505873].
HMGB1 interacts with TFE3 (HPRD) [PMID 11748221]; TGIF1 (HPRD) [PMID 11748221]; TGM2 (IntAct/BioGRID) [PMID 32867128]; TGM3 (IntAct/BioGRID) [PMID 31694235]; THRAP3 (IntAct/BioGRID) [PMID 29721183]; TJP1 (IntAct/BioGRID) [PMID 29721183]; TJP2 (IntAct/BioGRID) [PMID 29721183]; TLE1 (BioGRID/HPRD) [PMID 11748221]; TLE2 (HPRD) [PMID 11748221]; TLE5 (BioGRID/HPRD) [PMID 11748221]; TLR2 (IntAct/HPRD) [PMID 16267105, 20067962]; TLR4 (IntAct/HPRD) [PMID 16267105, 20067962, 20547845]; TNIP2 (BioGRID) [PMID 27609421]; TOP2A (IntAct/BioGRID) [PMID 29721183]; TOP2B (IntAct/BioGRID) [PMID 29721183]; TP53 (BIND/IntAct/DIP/BioGRID/HPRD) [PMID 9472015, 11106654, 11748221, 23063560, 32203420]; TP73 (BIND/IntAct/BioGRID/HPRD) [PMID 11748232]; TPM1 (BioGRID) [PMID 35831314]; TPM2 (BioGRID) [PMID 35831314]; TPM4 (BioGRID) [PMID 35831314]; TRA2A (IntAct/BioGRID) [PMID 29721183]; TRA2B (IntAct/BioGRID) [PMID 29721183]; TRIM11 (BioGRID) [PMID 34767673]; TRIM28 (IntAct/BioGRID) [PMID 29721183]; TRIM67 (BioGRID) [PMID 36215168].
HMGB1 interacts with TUBA3C (IntAct/BioGRID) [PMID 28514442, 33961781]; TUBA3D (IntAct) [PMID 28514442]; TWNK (IntAct/BioGRID) [PMID 29721183]; TXN (IntAct) [PMID 18996119]; TXNL1 (BioGRID) [PMID 35831314]; U2AF2 (BioGRID) [PMID 26641092]; UBC (IntAct/BioGRID) [PMID 31694235]; UBE2E3 (IntAct/BioGRID) [PMID 31694235]; UBE2I (IntAct/BioGRID) [PMID 29721183, 34133714]; UBE2N (IntAct/BioGRID) [PMID 27173435]; UBXN1 (IntAct/BioGRID) [PMID 31694235]; UFD1 (BioGRID) [PMID 26389662]; UFL1 (BioGRID) [PMID 32807901]; UHRF2 (IntAct/BioGRID) [PMID 31694235, 32867128]; UNC119 (IntAct/BioGRID/HPRD) [PMID 16169070]; UNC45A (IntAct/BioGRID) [PMID 32203420]; USP12 (BioGRID) [PMID 34997217]; USP13 (BioGRID) [PMID 36585612]; USP7 (BioGRID) [PMID 35831314]; VCAM1 (IntAct) [PMID 22623428]; VCP (BioGRID) [PMID 35562734]; VIM (BioGRID) [PMID 35831314]; VIRMA (BioGRID) [PMID 29507755]; WDR5 (BioGRID) [PMID 33022573]; WDR76 (BioGRID) [PMID 25817432].
HMGB1 interacts with WNK4 (IntAct/BioGRID) [PMID 31694235]; XPA (BioGRID) [PMID 19446504]; XPC (BioGRID) [PMID 19446504]; XPO1 (BioGRID) [PMID 36585612]; XPOT (BioGRID) [PMID 35831314]; YAF2 (BioGRID) [PMID 27684187]; YWHAH (BioGRID) [PMID 35831314]; YY1 (IntAct/BioGRID) [PMID 31694235]; ZC3H14 (IntAct/BioGRID) [PMID 29721183]; ZC3H18 (IntAct/BioGRID) [PMID 29721183]; ZDHHC5 (IntAct) [PMID 31402609]; ZFP36 (HPRD) [PMID 11748221]; ZNF24 (IntAct/BioGRID) [PMID 20195357]; ZNF326 (IntAct/BioGRID) [PMID 29721183]; ZNF330 (BioGRID) [PMID 34079125]; ZNF428 (IntAct/BioGRID) [PMID 29721183, 31694235]; ZRANB1 (BioGRID) [PMID 35944360]; ZRANB2 (IntAct/BioGRID) [PMID 29721183].
HMGB1 is in a complex with CSNK2A1 (CORUM) [PMID 12591939]; CSNK2A2 (CORUM) [PMID 12591939]; CSNK2B (CORUM) [PMID 12591939]; GAPDH (CORUM) [PMID 12517784]; HMGB2 (CORUM) [PMID 12517784]; HSPA8 (CORUM) [PMID 12517784]; PDIA3 (CORUM) [PMID 12517784].